phosphoribosylaminoimidazolecarboxamide formyltransferase activity
Pseudomonas aeruginosa PAO1, Gene Ontology annotations

Catalysis of the reaction: 10-formyltetrahydrofolate + 5'-phosphoribosyl-5-amino-4-imidazolecarboxamide = tetrahydrofolate + 5'-phosphoribosyl-5-formamido-4-imidazolecarboxamide.

Identifier: GO:0004643
Parent terms: is a hydroxymethyl-, formyl- and related transferase activity
Aspect: molecular function
Evidence codes: IBA biological aspect of ancestor; IEA electronic annotation

Genes annotated directly (1):
- purH (bifunctional phosphoribosylaminoimidazolecarboxamide formyltransferase/IMP cyclohydrolase): enables, IEA; IBA
